DNA transposition
Dictyostelium discoideum, Gene Ontology annotations

A type of transposition in which a transposable element (transposon) is moved to another part of a genome, either by a cut-and-paste mechanism or a replicative mechanism.

Identifier: GO:0006313
Synonyms: Class II transposition; transposition, DNA-mediated
Parent terms: is a DNA recombination; is a transposition
Aspect: biological process
Evidence codes: IEA electronic annotation

Genes annotated directly: involved in, IEA (22):
DDB_G0271422, DDB_G0294220, DDB_G0267356, DDB_G0283133, DDB_G0282355, DDB_G0292352, DDB_G0280521, DDB_G0294236, DDB_G0282083, DDB_G0270824, DDB_G0292954, DDB_G0281535, DDB_G0270954, DDB_G0290955, DDB_G0284829, DDB_G0276645, DDB_G0268958, DDB_G0267306, DDB_G0286503, DDB_G0267362, DDB_G0274645, DDB_G0292272
